Organism: Homo sapiens
Source: Enrichr library CCLE Proteomics 2020
Set type: proteins with high abundance in a cell line or tissue by mass spectrometry
Resource: https://portals.broadinstitute.org/ccle

Genes (890):
CGGBP1 WDR4 BAG2 UBE2R2 TXLNG KLHL18 NUDT4 C9orf40 ZC3H12D EHD3 NFATC2IP TRNAU1AP BLM PGLS NAA50 TTC4 APPL1 STK4 PTPRCAP PELI3 C21orf91 PSMA1 DBI DNAH5 SEPTIN11
KANSL2 PRKD2 CRLF3 RPAP2 DCTN3 NEIL1 MTRES1 TRPC4 RPL9 C9 RIPOR2 PA2G4 CHRAC1 RRM1 CHAC2 DYNC1LI1 CD2AP LIMD2 HLA-DPB1 UBXN1 ANP32A FGD1 CORO6 LMO4 FAF1
IGHD GTF2B MYO9A POLE3 DPF3 NEDD9 F5 TCERG1 CRACR2A BLTP3A ZFAND2B COL6A5 TBC1D25 TBC1D8B PSMG3 DEPTOR LIPE RABGAP1L CHMP4B KIF5B TGS1 RAPGEF6 RPLP0 DCTN4 INPP5B
SMAP1 IGKC CAD PPP1R8 LIG1 NASP ZNF738 CIAPIN1 NUDT1 NME2 ZC3H12A DENR PRDM15 APBB1IP CYRIB NCK1 SNAPC2 RPP14 FKBP5 ANKRD28 RAPGEF2 ACYP2 ACBD6 LYN NIN
FEN1 ACTR3 BHMT IKZF1 ALKBH4 SIRT5 FAM53B PLCG2 TBCA FYRD1 DCAF1 ZFYVE1 TMA7 BOLA2 HDDC2 SPRED2 RCC2 CD27 BABAM1 ERCC6L VCPIP1 HSP90AB1 LAGE3 CCDC43 PARP1
TCAIM TRIM38 PDCD4 PPP2R1A RIOK2 MCM4 CFAP298 CD79B CD37 RPL11 UBE2V1 IRAK4 TTC5 PSMD9 CACHD1 SERBP1 PRDM10 PTPN7 XPNPEP1 BIRC6 MTHFD1 ARPC1B HAUS8 TWF2 NFKB2
SNX1 UGP2 ACADM GMNN LSM1 GRHPR PABPC1L CCDC28A NUF2 SEPTIN7 TMEM131L MEF2B HLA-DOA KIFC1 ODF2L PPM1G NCOA7 SMAD5 UPF3A PCBP1 BPIFB2 PPP6C HDHD2 NME1 PCNA
ARMC6 RAD51 PKLR ARHGAP30 SNX29P2 IRF3 MTFR2 PSMB7 ARHGEF37 GPBP1 BLOC1S5 SLC7A6OS THBS4 NUSAP1 COMMD3 CCT2 IGF2BP3 GGA2 MS4A1 SIT1 STK10 NUDT5 PABPC1 EIF1AD BPNT1
COX6C SNX5 STEEP1 IKZF2 IKZF4 BICD2 BCAS4 SET KHDC4 TYW3 EEF1AKMT1 SLU7 CTU2 OARD1 GTF2F2 DCTPP1 MCM3 WNK1 EIF2B3 RWDD1 BICD1 CHAF1B STMN4 PPP2R5E GEMIN2
GSK3A EIF2D ACAP3 CD19 THOP1 HABP2 ACAP2 ABRAXAS1 AAGAB SEPTIN6 CD72 E2F1 IRAG2 IGHM SPC25 RBM22 TBL1X DNAJA2 CSK COMMD8 BLOC1S3 SLC43A2 ACTG1 TAOK3 TDP2
RNASEH2A POLH ACTR3B SZT2 ARHGAP15 PAX2 SAMSN1 GDI2 BLOC1S2 STAMBP DNAJC9 UPRT STAP1 TRAPPC3 TFDP1 BRCC3 CEP85 HSPA14 NMRAL1 HPS5 ZWINT CARD11 AP5Z1 IMPA1 PANK1
USP4 GSPT2 CEP350 PCBP4 MCRIP2 ZNF286B CCNDBP1 CZIB CDKAL1 POMP TRMT13 EEF1E1 SHH AARS1 GIT1 SP140 NUDC CASP3 ACAT2 CDK13 EIF5 RGN HLA-DMA ZWILCH SKA1
HAVCR2 ILKAP UIMC1 HLA-DPA1 BAG6 UBP1 GARS1 LEF1 GINS4 GNL1 DNAJC7 PSMA4 CEP55 MAP4K1 KTI12 PDPK1 SLAMF6 BTAF1 TTPAL ELP5 BECN1 HMGB2 PFN1 MYO9B PCLAF
DDX19A NUBP2 SRP9 DNAJA1 BCL10 OLA1 EIF3F RIOK3 CHURC1 RIPK1 WDFY4 GPATCH11 HLA-DOB BLOC1S6 NFKBIE R3HDM1 DDHD1 VPS4B TCEA1 NUDCD2 CRTAC1 NFX1 VCP RASSF2 NT5C3B
ABI3 LRRC40 LRSAM1 CHEK2 CCT3 SRA1 SAXO6 RAN RNF138 LTV1 CA8 GINS2 LSM12 UBAP1 EEF1A1 TFEB GON7 EIPR1 BUB1B FLYWCH2 KANK1 KYAT1 PUM2 LRRC32 OGA
MDH1 NRF1 CEP152 KPTN CNOT4 DYRK1A ABCF1 ITPKC TRIM41 ACY3 HS2ST1 ILRUN SP140L CNOT3 BTBD8 LSM6 GMIP UBALD2 KBTBD8 KIF15 GPANK1 TMED8 NFKB1 DNAJC17 BNIP2
ZNF451 MAP2K2 SSU72 CORO7 ETF1 HAUS6 CAB39 CD22 GTF2F1 AKAP11 HCLS1 MOB3A HLA-DRB1 SERGEF EZH2 IKZF3 E4F1 RABEPK ARHGAP45 MEMO1 RC3H1 CCT4 ANKZF1 COMMD1 RPIA
BACC1 SMAP2 RRM2B POLD2 RAD17 SCAF4 SNRPD1 CD48 MPHOSPH9 AKAP13 TSNAX ITGAL ELF1 MYO1E CDV3 RRM2 RABGEF1 SNRPB CC2D1A PAIP2 UBAP2 MELK POU2AF1 WDCP NUCKS1
CBLB TUBB TCF3 ABRAXAS2 LYPLA1 EIF5A CNDP2 NEK6 ACD BRAP GABARAPL1 PSMA8 ITIH2 HMGB1 PRKCQ E2F5 TYMS ATIC SLX4 IGBP1 YWHAH PDCD6IP PCF11 ZNF414 PPP6R1
EEF1A1P5 JRKL HAUS3 AAMP JCHAIN HLA-DQA1 DMXL1 MAPDA CTPS2 SWAP70 SNRNP48 PAFAH1B1 CLUH UBE2V2 DNAJC21 NUBP1 ZFP91 YWHAG RABEP1 DSN1 GTF2E1 TTC9 NECAP2 MICAL1 SDCCAG8
CHMP1A PRKCD CAPZA1 RNF216 TUBB2B CLIC1 IMPDH1 TOMM34 ANKHD1 KDM4B PPIA CCDC69 NAP1L4 WAPL MCTS1 ARHGAP24 SEPTIN2 AP5M1 PLEKHF2 STX7 MCM7 NDRG3 UBE2J1 HINT1 ACTR2
TBC1D1 CHMP2B SASS6 CEP290 WDR76 POU2F2 CEP41 ARHGEF7 SH3KBP1 MAPK13 NACA MBD2 DNAJC2 HMCES SMG1 HSPH1 ZFAND1 ANKRD44 DDX4 PAX5 POLA2 RPA2 ARL14EP HNRNPM PRPS2
EML3 RELB TBCC SH3BP1 ARHGDIA ZNF639 CEP250 SRI IKBKG TUBB2A SLC6A11 KIF11 SEPHS2 MPI CCDC180 TOX NFKBIB OXSR1 EHD1 CDC7 TRAPPC6B EZR CCDC88C RNF25 ARHGAP25
TNFAIP8 GGA1 PHF6 SNX6 HAUS7 GTF2A1 SPC24 PTPRC ORC6 SERPIND1 TCL1A RPAP3 GSPT1 CHMP3 TRAF3IP3 CELF4 CAP1 HNRNPR MCM2 PDAP1 SUV39H1 BCL6 NDN METTL5 TRAF4
TRAFD1 SPAG5 ARPC5 SNX29 EIF3G PLEK CCT5 DLL1 RBM5 CCDC28B ABI1 KRI1 NDOR1 PIKFYVE PRKAR1B NCAPH MKNK1 HMMR RFC1 UMPS SMC2 TUBB3 RIOK1 PRG4 LYPD6B
CLSPN CHMP1B STK25 SPAST ZMAT2 FOXO1 MCM6 PROSER1 CCT7 TMPO PFAS EIF2A METTL6 CD53 LSM3 JCAD FNDC1 CCDC25 RAB3GAP1 ARPC3 CHML HLA-DRB4 IL16 MOB1B SP100
HDAC1 RALGPS2 TUBG2 DHFR EIF5B HLA-DMB WWC3 OSTF1 ELL FAM9C BLNK PTRHD1 ZNF608 SASH3 CBL MRTFA DEPDC5 EAF2 NAGK FCHO1 REL DDX3X POLM PAK2 DDX51
UPF1 DNAJC8 ASF1B MAPRE1 HSPA4 KATNIP NCF1B ALOX5AP ACAP1 RABEP2 HCK SMG7 VKORC1L1 GRB2 GATM KIAA1328 AARSD1 ZNF836 ZC3H15 TPRKB EEPD1 CHMP4A DNAAF10 GPSM3 PDCL3
SECISBP2 MAP2K1 USP11 GART CIAO1 CCDC88B TBCB LSM2 SORL1 FAM53C TRIM6-TRIM34 WIPF1 ARHGAP17 TCTN1 DDI2 USP16 PDCL PELI2 SMAD9 PRRC2C SAE1 VTA1 RELA XRCC3 RACK1
CCDC124 PHAX HPF1 PELI1 PIF1 SWSAP1 HLA-DQB1 GINS3 SRPK1 BACH2 PPP1R2 CAMK1D DAXX CEP97 ECE2 UBE2E3 EPS15L1 TAF8 MCM8 SERF2 NCOR1 RRAS2 CD79A STARD7 LSP1
HSH2D ATXN2 MCMBP PRPSAP1 R3HCC1L BMF YARS1 NUDT3 RAB30 AHSA1 DENND4A PMS2 PPIL1 KCTD20 FAM114A2 ZC3H12C DOCK8 CWF19L1 DNAH3 GRAP GDPGP1 THG1L WEE1 UBE2K POLD1
CENPH PUDP CCT6A YJU2 SPRYD3 BRD9 F8A1 ZNG1A WDTC1 BABAM2 DNPH1 USP13 HVCN1 FIGNL1 DBF4 STRBP AIP CDK14 RUBCN PSME3 PRICKLE3 PRKAR1A ANKRD13A ZNF318 UBR7
FNBP1 PBX2 HLA-DQB2 GAMT PSMC5 ANP32E F2 SH2B2 RASSF5 TXNDC9 ELP4 C2orf76 MAT2A NCOA3 PCDH10 RFC4 STAU2 TSLIG1 WDR62 CUTC ST6GAL1 CFAP418 ANKRD13D ITGB3BP RAD54L2
EVL CCDC167 MAPK7 PRMT9 FKBPL FCHSD2 TCHP IDNK SCNM1 GIT2 ARHGEF1 WASF2 TIGAR TTC9C SAR1A CFL1 NR2C2AP RFTN1 GTPBP1 KLC4 ELL3 PPP1R7 TBCE ANP32B HLA-DRB3
PRMT3 GTF2E2 PCYT2 HAUS1 RHOH MAT2B ADAMTSL1 PTTG1 PSME3IP1 IRF8 SEMA4A E2F8 CCM2 EIF3J EVI2A SMAD2 PACSIN1 ROCK1 PMF1 NIBAN3 LRCH3 PCBP2 DTNBP1 HRC PIK3AP1
PEG10 LCK MRI1 GPCPD1 HAUS5 MOCS2 NCF2 FCGR2B EZH1 IRF4 TLR9 ACP1 TRMO MYCBP2 TRAPPC2L

Set: SUDHL6 HAEMATOPOIETIC AND LYMPHOID TISSUE TenPx40
